# Microphthalmia With Coloboma

Organism: Homo sapiens
Source: Enrichr library GeDiPNet 2023
Set type: genes associated with a disease
Resource: http://gedipnet.bicnirrh.res.in/

Genes (11):
- ABCB6 (ATP binding cassette subfamily B member 6 (LAN blood group))
- FFAR4 (free fatty acid receptor 4)
- GDF3 (growth differentiation factor 3)
- GDF6 (growth differentiation factor 6)
- PAX6 (paired box 6)
- RBP4 (retinol binding protein 4)
- SHH (sonic hedgehog signaling molecule)
- STRA6 (signaling receptor and transporter of retinol STRA6)
- TENM3 (teneurin transmembrane protein 3)
- VSX2 (visual system homeobox 2)
- YAP1 (Yes1 associated transcriptional regulator)
